GO term: positive regulation of saliva secretion
Species: Homo sapiens
Database: Gene Ontology annotations
Description: Any process that activates or increases the frequency, rate or extent of the regulated release of saliva.
Identifier: GO:0046878
Synonyms: up regulation of saliva secretion; up-regulation of saliva secretion; upregulation of saliva secretion
Parent terms: is a regulation of saliva secretion; is a positive regulation of secretion; is a positive regulation of digestive system process
Regulates: positively regulates saliva secretion
Aspect: biological process
Evidence codes: IMP mutant phenotype; ISS sequence or structural similarity

Genes annotated directly (2):
- AQP1 (aquaporin 1 (Colton blood group)): involved in, IMP PMID:15727941; IMP PMID:9096382
- PPP3CA (protein phosphatase 3 catalytic subunit alpha): involved in, ISS
